Organism: Homo sapiens
Source: Harmonizome dataset Sanger Dependency Map Cancer Cell Line Proteomics
Set type: cell line
Association: gene-cell line associations by differential expression of genes across cell lines
Measurement: protein expression by mass spectrometry

Higher abundance (99):
- AARS2 (alanyl-tRNA synthetase 2, mitochondrial)
- ABHD17B (abhydrolase domain containing 17B, depalmitoylase)
- ACSL3 (acyl-CoA synthetase long chain family member 3)
- ACSL4 (acyl-CoA synthetase long chain family member 4)
- ACTA1 (actin alpha 1, skeletal muscle)
- AKAP12 (A-kinase anchoring protein 12)
- AMACR (alpha-methylacyl-CoA racemase)
- ARF6 (ARF GTPase 6)
- ARL1 (ARF like GTPase 1)
- ATAD3B (ATPase family AAA domain containing 3B)
- ATP6V1F (ATPase H+ transporting V1 subunit F)
- C11orf68 (chromosome 11 open reading frame 68)
- C3 (complement C3)
- CAMSAP2 (calmodulin regulated spectrin associated protein family member 2)
- CAPN7 (calpain 7)
- CD46 (CD46 molecule)
- CDA (cytidine deaminase)
- CDCP1 (CUB domain containing protein 1)
- CLPTM1L (CLPTM1 like)
- CNN1 (calponin 1)
- CNN3 (calponin 3)
- COA4 (cytochrome c oxidase assembly factor 4 homolog)
- CSNK2A2 (casein kinase 2 alpha 2)
- CYP51A1 (cytochrome P450 family 51 subfamily A member 1)
- DAPK1 (death associated protein kinase 1)
- DCAF7 (DDB1 and CUL4 associated factor 7)
- DHCR24 (24-dehydrocholesterol reductase)
- DPM1 (dolichyl-phosphate mannosyltransferase subunit 1, catalytic)
- DST (dystonin)
- EEA1 (early endosome antigen 1)
- EIF6 (eukaryotic translation initiation factor 6)
- EPB41L2 (erythrocyte membrane protein band 4.1 like 2)
- ERAL1 (Era like 12S mitochondrial rRNA chaperone 1)
- ERVK3-1 (endogenous retrovirus group K3 member 1)
- FDFT1 (farnesyl-diphosphate farnesyltransferase 1)
- FLNC (filamin C)
- HCCS (holocytochrome c synthase)
- HLA-G (major histocompatibility complex, class I, G)
- HMGCS1 (3-hydroxy-3-methylglutaryl-CoA synthase 1)
- IER3IP1 (immediate early response 3 interacting protein 1)
- ITCH (itchy E3 ubiquitin protein ligase)
- JAK1 (Janus kinase 1)
- KIF3A (kinesin family member 3A)
- LOC105373020 (uncharacterized LOC105373020)
- LONP2 (lon peptidase 2, peroxisomal)
- LRRC59 (leucine rich repeat containing 59)
- LSS (lanosterol synthase)
- MAGEB2 (MAGE family member B2)
- MAP2K6 (mitogen-activated protein kinase kinase 6)
- MBOAT7 (membrane bound acylglycerophosphatidylinositol O-acyltransferase MBOAT7)
- MCAM (melanoma cell adhesion molecule)
- MDC1 (mediator of DNA damage checkpoint 1)
- MED26 (mediator complex subunit 26)
- MICA (MHC class I polypeptide-related sequence A)
- MICB (MHC class I polypeptide-related sequence B)
- MPI (mannose phosphate isomerase)
- MRPS30 (mitochondrial ribosomal protein S30)
- MUC5AC (mucin 5AC, oligomeric mucus/gel-forming)
- NEDE (nephropathy, progressive, with deafness)
- NOL12 (nucleolar protein 12)
- NPC1 (NPC intracellular cholesterol transporter 1)
- NSDHL (NAD(P) dependent 3-beta-hydroxysteroid dehydrogenase NSDHL)
- PALM2AKAP2 (PALM2 and AKAP2 fusion)
- POFUT1 (protein O-fucosyltransferase 1)
- POMT2 (protein O-mannosyltransferase 2)
- PPP1CC (protein phosphatase 1 catalytic subunit gamma)
- PTGES2 (prostaglandin E synthase 2)
- RAB35 (RAB35, member RAS oncogene family)
- RAB9A (RAB9A, member RAS oncogene family)
- RAC1 (Rac family small GTPase 1)
- RALA (RAS like proto-oncogene A)
- RANBP6 (RAN binding protein 6)
- RANGAP1 (Ran GTPase activating protein 1)
- RASAL2 (RAS protein activator like 2)
- RHOT2 (ras homolog family member T2)
- RIC8A (RIC8 guanine nucleotide exchange factor A)
- RSL1D1 (ribosomal L1 domain containing 1)
- SAR1B (secretion associated Ras related GTPase 1B)
- SDC1 (syndecan 1)
- SHMT1 (serine hydroxymethyltransferase 1)
- SLC25A1 (solute carrier family 25 member 1)
- SLC25A6 (solute carrier family 25 member 6)
- SOAT1 (sterol O-acyltransferase 1)
- SPANXB1 (SPANX family member B1)
- SQSTM1 (sequestosome 1)
- STAT5B (signal transducer and activator of transcription 5B)
- STRIP1 (striatin interacting protein 1)
- SUN5 (Sad1 and UNC84 domain containing 5)
- TBC1D2 (TBC1 domain family member 2)
- TJP1 (tight junction protein 1)
- TRABD (TraB domain containing)
- TRIO (trio Rho guanine nucleotide exchange factor)
- TRMT2A (tRNA methyltransferase 2A)
- VAMP7 (vesicle associated membrane protein 7)
- VKORC1 (vitamin K epoxide reductase complex subunit 1)
- WBP2 (WW domain binding protein 2)
- YARS2 (tyrosyl-tRNA synthetase 2)
- ZGPAT (zinc finger CCCH-type and G-patch domain containing)
- ZNF622 (zinc finger protein 622)

Lower abundance (98):
ADI1 ALDH16A1 ASMTL BLOC1S3 BRD3 BZW2 CARHSP1 CARM1 CBLB CCDC12 CCDC126 CDH1 CDK11B CDK18 CENPP CFDP1 CKAP2 CNOT10 CNPY4 COMMD8 COPS7B COQ3 CPS1 CRKL CROT
CYP11A1 DCUN1D1 DPP7 EIF4G3 ELP3 ERN2 FAM174A FKBP11 FKBP7 FLYWCH2 FMNL2 FNTA GBP5 GTPBP3 HPCAL1 IFIT3 IFITM3 IGF1R IGFBP7 KIAA1143 KIF5C KIF7 KRI1 KRT4 LUC7L2
MAFA MED15 MIA2 MIPEP MROH2B NCK1 NFRKB NID1 NSUN4 NUBPL OSGEP PHC3 PIN4 PITPNB PKLR POLG PPA2 PRADC1 PSEN1 PYGM RBM26 RNF126 RRN3 SAAL1 SACM1L
SAMD1 SCAF4 SCAF8 SEMA4B SERF2 SLC12A9 SLC1A1 SLC38A10 SLC4A2 SLC7A6OS STIM2 TATDN1 TIA1 TIPIN TMEM192 TPRN UBAC2 VARS2 VPS33A XIAP XPNPEP3 ZC3H6 ZEB2

Gene set: LCLC-103H
cell line derived from Non-Small Cell Lung Carcinoma Metastasis (Cell Model Passports, SIDM00345)
Link: https://cellmodelpassports.sanger.ac.uk/passports/SIDM00345
